Relations of Homo sapiens SP7 in curated interaction databases, through Pathway Commons

SP7 interacts with ABCD3 (IntAct/BioGRID) [PMID 35140242]; AKAP8 (IntAct/BioGRID) [PMID 35140242]; ARID1A (IntAct/BioGRID) [PMID 35140242]; ARID1B (IntAct/BioGRID) [PMID 35140242]; ARID2 (IntAct/BioGRID) [PMID 35140242]; ARID3A (IntAct/BioGRID) [PMID 35140242]; ARID3B (IntAct/BioGRID) [PMID 35140242]; ARID4B (IntAct/BioGRID) [PMID 35140242]; ARID5B (IntAct/BioGRID) [PMID 35140242]; ARNT (IntAct/BioGRID) [PMID 35140242]; ASH2L (IntAct/BioGRID) [PMID 35140242]; ATAD3A (IntAct/BioGRID) [PMID 35140242]; ATN1 (IntAct/BioGRID) [PMID 35140242]; ATP2A2 (IntAct/BioGRID) [PMID 35140242]; ATXN1 (IntAct/BioGRID) [PMID 35140242]; ATXN1L (IntAct/BioGRID) [PMID 35140242]; BCL7A (IntAct/BioGRID) [PMID 35140242]; BCL7B (IntAct/BioGRID) [PMID 35140242]; BCL7C (IntAct/BioGRID) [PMID 35140242]; BCL9 (IntAct/BioGRID) [PMID 35140242]; BCL9L (IntAct/BioGRID) [PMID 35140242]; BCOR (IntAct/BioGRID) [PMID 35140242]; BICRA (IntAct/BioGRID) [PMID 35140242]; BRCA1 (IntAct/BioGRID) [PMID 35140242]; BRD7 (IntAct/BioGRID) [PMID 35140242].
SP7 interacts with BRMS1L (IntAct/BioGRID) [PMID 35140242]; C15orf39 (IntAct/BioGRID) [PMID 35140242]; C7orf50 (IntAct/BioGRID) [PMID 35140242]; CAD (IntAct/BioGRID) [PMID 35140242]; CBL (BioGRID) [PMID 25744063]; CBLB (BioGRID) [PMID 25744063]; CCAR1 (IntAct/BioGRID) [PMID 35140242]; CD2BP2 (IntAct/BioGRID) [PMID 35140242]; CDC26 (IntAct/BioGRID) [PMID 35140242]; CDK11A (IntAct/BioGRID) [PMID 35140242]; CHD3 (IntAct/BioGRID) [PMID 35140242]; CHD7 (IntAct/BioGRID) [PMID 35140242]; CIC (IntAct/BioGRID) [PMID 35140242]; CLP1 (IntAct/BioGRID) [PMID 35140242]; COX4I1 (IntAct/BioGRID) [PMID 35140242]; COX5B (IntAct/BioGRID) [PMID 35140242]; CPSF1 (IntAct/BioGRID) [PMID 35140242]; CPSF2 (IntAct/BioGRID) [PMID 35140242]; CPSF4 (IntAct/BioGRID) [PMID 35140242]; CPSF7 (IntAct/BioGRID) [PMID 35140242]; CPVL (IntAct/BioGRID) [PMID 35140242]; CREBBP (IntAct/BioGRID) [PMID 35140242]; CSNK2A2 (IntAct/BioGRID) [PMID 35140242]; CSNK2B (IntAct/BioGRID) [PMID 35140242]; CUL1 (BioGRID) [PMID 32931083].
SP7 interacts with CUX1 (IntAct/BioGRID) [PMID 35140242]; DAP3 (IntAct/BioGRID) [PMID 35140242]; DCAF7 (IntAct/BioGRID) [PMID 35140242]; DDX24 (IntAct/BioGRID) [PMID 35140242]; DHX30 (IntAct/BioGRID) [PMID 35140242]; DLX6 (IntAct/BioGRID) [PMID 35140242]; DNTTIP1 (IntAct/BioGRID) [PMID 35140242]; DPF1 (IntAct/BioGRID) [PMID 35140242]; DPF2 (IntAct/BioGRID) [PMID 35140242]; DPF3 (IntAct/BioGRID) [PMID 35140242]; EBNA1BP2 (IntAct/BioGRID) [PMID 35140242]; EHMT1 (IntAct/BioGRID) [PMID 35140242]; EHMT2 (IntAct/BioGRID) [PMID 35140242]; ELF2 (IntAct/BioGRID) [PMID 35140242]; EMD (IntAct/BioGRID) [PMID 35140242]; EP300 (IntAct/BioGRID) [PMID 35140242]; EP400 (IntAct/BioGRID) [PMID 35140242]; EPC1 (IntAct/BioGRID) [PMID 35140242]; EPC2 (IntAct/BioGRID) [PMID 35140242]; EPHA2 (BioGRID) [PMID 33961781]; ESS2 (IntAct/BioGRID) [PMID 35140242]; EYA3 (IntAct/BioGRID) [PMID 35140242]; EYA4 (IntAct/BioGRID) [PMID 35140242]; FAM124B (IntAct/BioGRID) [PMID 32296183]; FBN2 (IntAct/BioGRID) [PMID 35140242].
SP7 interacts with FBRS (IntAct/BioGRID) [PMID 35140242]; FBRSL1 (IntAct/BioGRID) [PMID 35140242]; FBXW7 (BioGRID) [PMID 32931083]; FILIP1L (IntAct/BioGRID) [PMID 35140242]; FLI1 (IntAct/BioGRID) [PMID 35140242]; FOXC1 (IntAct/BioGRID) [PMID 35140242]; FOXK1 (IntAct/BioGRID) [PMID 35140242]; FOXP1 (IntAct/BioGRID) [PMID 35140242]; FOXP4 (IntAct/BioGRID) [PMID 35140242]; FUBP1 (IntAct/BioGRID) [PMID 35140242]; FUBP3 (IntAct/BioGRID) [PMID 35140242]; GABPA (IntAct/BioGRID) [PMID 35140242]; GAS8 (IntAct/BioGRID) [PMID 32296183]; GLUD1 (IntAct/BioGRID) [PMID 35140242]; GPATCH8 (IntAct/BioGRID) [PMID 35140242]; GPS2 (IntAct/BioGRID) [PMID 35140242]; GSE1 (IntAct/BioGRID) [PMID 35140242]; GSK3B (IntAct/BioGRID) [PMID 25728276]; HAL (IntAct/BioGRID) [PMID 35140242]; HDAC3 (IntAct/BioGRID) [PMID 35140242]; HIVEP1 (IntAct/BioGRID) [PMID 35140242]; HMG20A (IntAct/BioGRID) [PMID 35140242]; HMG20B (IntAct/BioGRID) [PMID 35140242]; HNF1B (BioGRID) [PMID 35140242]; HOMEZ (IntAct/BioGRID) [PMID 35140242].
SP7 interacts with HOXA10 (IntAct/BioGRID) [PMID 35140242]; IGF2BP1 (IntAct/BioGRID) [PMID 35140242]; IGF2BP3 (IntAct/BioGRID) [PMID 35140242]; ING1 (IntAct/BioGRID) [PMID 35140242]; INTS12 (IntAct/BioGRID) [PMID 35140242]; IRF2BP1 (IntAct/BioGRID) [PMID 35140242]; IRF2BP2 (IntAct/BioGRID) [PMID 35140242]; ISL2 (IntAct/BioGRID) [PMID 35140242]; KAT2A (IntAct/BioGRID) [PMID 35140242]; KAT2B (IntAct/BioGRID) [PMID 35140242]; KCTD15 (IntAct/BioGRID) [PMID 35140242]; KDM1A (IntAct/BioGRID) [PMID 35140242]; KDM2B (IntAct/BioGRID) [PMID 35140242]; KDM6A (IntAct/BioGRID) [PMID 35140242]; KHDRBS1 (IntAct/BioGRID) [PMID 35140242]; KMT2B (IntAct/BioGRID) [PMID 35140242]; KMT2C (IntAct/BioGRID) [PMID 35140242]; KMT2D (IntAct/BioGRID) [PMID 35140242]; LDB1 (IntAct/BioGRID) [PMID 35140242]; LENG8 (IntAct/BioGRID) [PMID 35140242]; LIN54 (IntAct/BioGRID) [PMID 35140242]; MAML1 (IntAct/BioGRID) [PMID 35140242]; MAPK14 (BioGRID) [PMID 32931083]; MAX (IntAct/BioGRID) [PMID 35140242]; MBNL1 (IntAct/BioGRID) [PMID 35140242].
SP7 interacts with MEF2A (IntAct/BioGRID) [PMID 35140242]; MEF2D (IntAct/BioGRID) [PMID 35140242]; MGA (IntAct/BioGRID) [PMID 35140242]; MIDEAS (IntAct/BioGRID) [PMID 35140242]; MITF (IntAct/BioGRID) [PMID 35140242]; MLLT1 (IntAct/BioGRID) [PMID 35140242]; MNX1 (IntAct/BioGRID) [PMID 35140242]; MORC4 (IntAct/BioGRID) [PMID 35140242]; MRPL11 (IntAct/BioGRID) [PMID 35140242]; MRPS23 (IntAct/BioGRID) [PMID 35140242]; MSANTD2 (IntAct/BioGRID) [PMID 35140242]; MYBL2 (IntAct/BioGRID) [PMID 35140242]; MYC (BioGRID) [PMID 35013218]; MYCN (BioGRID) [PMID 35013218]; N4BP1 (IntAct/BioGRID) [PMID 35140242]; NACC1 (IntAct/BioGRID) [PMID 35140242]; NCOA1 (IntAct/BioGRID) [PMID 35140242]; NCOA2 (IntAct/BioGRID) [PMID 35140242]; NCOA3 (IntAct/BioGRID) [PMID 35140242]; NCOA6 (IntAct/BioGRID) [PMID 35140242]; NCOR1 (IntAct/BioGRID) [PMID 35140242]; NCOR2 (IntAct/BioGRID) [PMID 35140242]; NFIA (IntAct/BioGRID) [PMID 35140242]; NFIB (IntAct/BioGRID) [PMID 35140242]; NFIC (IntAct/BioGRID) [PMID 35140242].
SP7 interacts with NFIX (BioGRID) [PMID 35140242]; NIPBL (IntAct/BioGRID) [PMID 35140242]; NKX2-4 (IntAct/BioGRID) [PMID 35140242]; NUP205 (IntAct/BioGRID) [PMID 35140242]; NUP93 (IntAct/BioGRID) [PMID 35140242]; PAGR1 (IntAct/BioGRID) [PMID 35140242]; PAX5 (BioGRID) [PMID 35140242]; PAXIP1 (IntAct/BioGRID) [PMID 35140242]; PBRM1 (IntAct/BioGRID) [PMID 35140242]; PBX1 (IntAct/BioGRID) [PMID 35140242]; PBX2 (IntAct/BioGRID) [PMID 35140242]; PCDH7 (IntAct/BioGRID) [PMID 35140242]; PCF11 (IntAct/BioGRID) [PMID 35140242]; PCGF1 (IntAct/BioGRID) [PMID 35140242]; PCGF3 (IntAct/BioGRID) [PMID 35140242]; PCGF5 (IntAct/BioGRID) [PMID 35140242]; PFKP (IntAct/BioGRID) [PMID 35140242]; PGAM5 (IntAct/BioGRID) [PMID 35140242]; PHF10 (IntAct/BioGRID) [PMID 35140242]; PIAS2 (IntAct/BioGRID) [PMID 35140242]; PITRM1 (IntAct/BioGRID) [PMID 35140242]; PITX1 (IntAct/BioGRID) [PMID 35140242]; PNN (IntAct/BioGRID) [PMID 35140242]; POGZ (IntAct/BioGRID) [PMID 35140242]; POLH (IntAct/BioGRID) [PMID 35140242].
SP7 interacts with POU2F1 (IntAct/BioGRID) [PMID 35140242]; PPIL3 (IntAct/BioGRID) [PMID 35140242]; PPP6C (IntAct/BioGRID) [PMID 35140242]; PPP6R3 (IntAct/BioGRID) [PMID 35140242]; PRCC (IntAct/BioGRID) [PMID 35140242]; PROSER1 (IntAct/BioGRID) [PMID 35140242]; PRPF40A (IntAct/BioGRID) [PMID 35140242]; PRR12 (IntAct/BioGRID) [PMID 35140242]; PRRC2B (IntAct/BioGRID) [PMID 35140242]; PWP1 (IntAct/BioGRID) [PMID 35140242]; PYGO1 (IntAct/BioGRID) [PMID 35140242]; PYGO2 (IntAct/BioGRID) [PMID 35140242]; QARS1 (IntAct/BioGRID) [PMID 32296183]; QKI (IntAct/BioGRID) [PMID 35140242]; QSER1 (IntAct/BioGRID) [PMID 35140242]; RAVER1 (IntAct/BioGRID) [PMID 35140242]; RBBP6 (IntAct/BioGRID) [PMID 35140242]; RBM10 (IntAct/BioGRID) [PMID 35140242]; RBM11 (IntAct/BioGRID) [PMID 35140242]; RBM12 (IntAct/BioGRID) [PMID 35140242]; RBM20 (IntAct/BioGRID) [PMID 35140242]; RBM25 (IntAct/BioGRID) [PMID 35140242]; RBM27 (IntAct/BioGRID) [PMID 35140242]; RBM28 (IntAct/BioGRID) [PMID 35140242]; RBM33 (IntAct/BioGRID) [PMID 35140242].
SP7 interacts with RBM4 (IntAct/BioGRID) [PMID 35140242]; RCN2 (IntAct/BioGRID) [PMID 35140242]; RCOR1 (IntAct/BioGRID) [PMID 35140242]; RCOR3 (IntAct/BioGRID) [PMID 35140242]; RERE (IntAct/BioGRID) [PMID 35140242]; RFX1 (IntAct/BioGRID) [PMID 35140242]; RHOT1 (IntAct/BioGRID) [PMID 35140242]; RHOT2 (IntAct/BioGRID) [PMID 35140242]; RING1 (IntAct/BioGRID) [PMID 35140242]; RNF123 (BioGRID) [PMID 29676528]; RNF2 (IntAct/BioGRID) [PMID 35140242]; RPRD2 (IntAct/BioGRID) [PMID 35140242]; RSRC1 (IntAct/BioGRID) [PMID 35140242]; RYBP (IntAct/BioGRID) [PMID 35140242]; SAP130 (IntAct/BioGRID) [PMID 35140242]; SATB1 (IntAct/BioGRID) [PMID 35140242]; SATB2 (IntAct/BioGRID) [PMID 35140242]; SCAF4 (IntAct/BioGRID) [PMID 35140242]; SCAF8 (IntAct/BioGRID) [PMID 35140242]; SIN3A (IntAct/BioGRID) [PMID 35140242]; SIN3B (IntAct/BioGRID) [PMID 35140242]; SINHCAF (IntAct/BioGRID) [PMID 35140242]; SIX4 (IntAct/BioGRID) [PMID 35140242]; SLC25A11 (IntAct/BioGRID) [PMID 35140242]; SLC25A13 (IntAct/BioGRID) [PMID 35140242].
SP7 interacts with SMARCA2 (IntAct/BioGRID) [PMID 35140242]; SMARCA4 (IntAct/BioGRID) [PMID 35140242]; SMARCB1 (IntAct/BioGRID) [PMID 35140242]; SMARCC1 (IntAct/BioGRID) [PMID 35140242]; SMARCC2 (IntAct/BioGRID) [PMID 35140242]; SMARCD1 (IntAct/BioGRID) [PMID 35140242]; SMARCD2 (IntAct/BioGRID) [PMID 35140242]; SMARCD3 (IntAct/BioGRID) [PMID 35140242]; SMARCE1 (IntAct/BioGRID) [PMID 35140242]; SMC1A (IntAct/BioGRID) [PMID 35140242]; SNRNP70 (IntAct/BioGRID) [PMID 35140242]; SORL1 (IntAct/BioGRID) [PMID 33961781, 35140242]; SOX5 (IntAct/BioGRID) [PMID 35140242]; SP9 (IntAct/BioGRID) [PMID 35140242]; SRRT (IntAct/BioGRID) [PMID 35140242]; SS18 (IntAct/BioGRID) [PMID 35140242]; SS18L1 (IntAct/BioGRID) [PMID 35140242]; SSBP3 (IntAct/BioGRID) [PMID 35140242]; SSX2 (BioGRID) [PMID 35140242]; SSX2B (BioGRID) [PMID 35140242]; STAU1 (IntAct/BioGRID) [PMID 35140242]; STUB1 (BioGRID) [PMID 25818514]; SUDS3 (IntAct/BioGRID) [PMID 35140242]; SUGP1 (IntAct/BioGRID) [PMID 35140242]; TAF9 (IntAct/BioGRID) [PMID 35140242].
SP7 interacts with TBL1X (IntAct/BioGRID) [PMID 35140242]; TBL1XR1 (IntAct/BioGRID) [PMID 35140242]; TBR1 (IntAct/BioGRID) [PMID 35140242]; TCERG1 (IntAct/BioGRID) [PMID 35140242]; TCF20 (IntAct/BioGRID) [PMID 35140242]; TCF7L2 (IntAct/BioGRID) [PMID 35140242]; TET2 (IntAct/BioGRID) [PMID 35140242]; TEX10 (IntAct/BioGRID) [PMID 35140242]; TFIP11 (IntAct/BioGRID) [PMID 35140242]; TIMM13 (IntAct/BioGRID) [PMID 35140242]; TIMM50 (IntAct/BioGRID) [PMID 35140242]; TLE1 (IntAct/BioGRID) [PMID 35140242]; TLE3 (IntAct/BioGRID) [PMID 35140242]; TLE4 (IntAct/BioGRID) [PMID 35140242]; TLE5 (IntAct/BioGRID) [PMID 35140242]; TRERF1 (IntAct/BioGRID) [PMID 35140242]; TRIM24 (IntAct/BioGRID) [PMID 35140242]; TRIM33 (IntAct/BioGRID) [PMID 35140242]; TRIM62 (IntAct/BioGRID) [PMID 32296183]; TRPS1 (IntAct/BioGRID) [PMID 35140242]; TSHZ3 (IntAct/BioGRID) [PMID 35140242]; USP11 (IntAct/BioGRID) [PMID 35140242]; WBP11 (IntAct/BioGRID) [PMID 35140242]; WDR33 (IntAct/BioGRID) [PMID 35140242]; WDR83 (IntAct/BioGRID) [PMID 35140242].
SP7 interacts with WIZ (IntAct/BioGRID) [PMID 35140242]; XRN2 (IntAct/BioGRID) [PMID 35140242]; YAF2 (IntAct/BioGRID) [PMID 35140242]; YLPM1 (IntAct/BioGRID) [PMID 35140242]; ZBTB14 (IntAct/BioGRID) [PMID 35140242]; ZEB2 (IntAct/BioGRID) [PMID 35140242]; ZFHX4 (IntAct/BioGRID) [PMID 35140242]; ZFR (IntAct/BioGRID) [PMID 35140242]; ZKSCAN4 (IntAct/BioGRID) [PMID 35140242]; ZMIZ1 (IntAct/BioGRID) [PMID 35140242]; ZMIZ2 (IntAct/BioGRID) [PMID 35140242]; ZNF148 (IntAct/BioGRID) [PMID 35140242]; ZNF217 (IntAct/BioGRID) [PMID 35140242]; ZNF281 (IntAct/BioGRID) [PMID 35140242]; ZNF3 (IntAct/BioGRID) [PMID 35140242]; ZNF318 (IntAct/BioGRID) [PMID 35140242]; ZNF503 (IntAct/BioGRID) [PMID 35140242]; ZNF516 (IntAct/BioGRID) [PMID 35140242]; ZNF536 (IntAct/BioGRID) [PMID 35140242]; ZNF608 (IntAct/BioGRID) [PMID 35140242]; ZNF609 (IntAct/BioGRID) [PMID 35140242]; ZNF638 (IntAct/BioGRID) [PMID 35140242]; ZNF691 (IntAct/BioGRID) [PMID 35140242]; ZNF703 (IntAct/BioGRID) [PMID 35140242]; ZSCAN21 (IntAct/BioGRID) [PMID 35140242].